Organism: Mus musculus
Source: Alliance of Genome Resources disease annotations
Evidence codes: IEA electronic annotation

Associated genes (1):
- Ift172 (intraflagellar transport 172): implicated via orthology, IEA based on IFT172 (Hsa)

Disease: Bardet-Biedl syndrome 20
A Bardet-Biedl syndrome that is characterized by rod-cone dystrophy, postaxial polydactyly, truncal obesity, renal anomalies, and learning disability, as well as hypogonadism in males and genital abnormalities in females and that has material basis in homozygous mutation in the IFT172 gene on chromosome 2p23.
Identifier: DOID:0081009
Synonyms: BBS20
Parent terms: is a Bardet-Biedl syndrome
